positive regulation of mitochondrial membrane permeability involved in apoptotic process
Rattus norvegicus, Gene Ontology annotations

Any positive regulation of mitochondrial membrane permeability that is involved in apoptotic process.

Identifier: GO:1902110
Synonyms: positive regulation of mitochondrial membrane permeability involved in apoptotic cell death; positive regulation of mitochondrial membrane permeability involved in apoptotic programmed cell death; positive regulation of mitochondrial membrane permeability involved in programmed cell death by apoptosis; positive regulation of transport across mitochondrial membrane involved in apoptotic cell death; positive regulation of transport across mitochondrial membrane involved in apoptotic process; positive regulation of transport across mitochondrial membrane involved in apoptotic programmed cell death
Parent terms: is a regulation of mitochondrial membrane permeability involved in apoptotic process; is a mitochondrial outer membrane permeabilization involved in programmed cell death
Child terms with annotated genes: mitochondrial outer membrane permeabilization (8)
Aspect: biological process
Evidence codes: IBA biological aspect of ancestor; IEA electronic annotation; IMP mutant phenotype; ISO sequence orthology; ISS sequence or structural similarity

Genes annotated directly (5):
- Bax (BCL2 associated X, apoptosis regulator): acts upstream of or within, ISO
- Bcl2l11 (Bcl2-like 11): acts upstream of or within, ISO
- Atf2 (activating transcription factor 2): involved in, ISS; ISO
- Stpg1 (sperm-tail PG-rich repeat containing 1): involved in, IBA; IEA; ISO
- Bid (BH3 interacting domain death agonist): involved in, IMP PMID:17893612; IEA

Genes annotated directly: involved in, ISO (4):
- Mir29a (microRNA 29a)
- Mir29b-3 (microRNA mir-29b-3)
- Mir29b1 (microRNA 29b-1)
- Mir29b2 (microRNA 29b-2)

Further genes annotated to more specific terms (7):
Eya2, Bloc1s2, Rhot2, Rhot1, Bnip3, Vdac2, Rnf135
